PMC5831797 F2
Homo sapiens, Enrichr library PFOCR Pathways 2023

Study: PMC5831797
Set type: genes read from a pathway figure of a published paper
Resource: https://pfocr.wikipathways.org/

Genes (9):
- DYRK2 (dual specificity tyrosine phosphorylation regulated kinase 2)
- GLI2 (GLI family zinc finger 2)
- GLI3 (GLI family zinc finger 3)
- SMO (smoothened, frizzled class receptor)
- DYRK1B (dual specificity tyrosine phosphorylation regulated kinase 1B)
- GLI1 (GLI family zinc finger 1)
- MAL (mal, T cell differentiation protein (MAL blood group))
- PTCH1 (patched 1)
- DYRK1A (dual specificity tyrosine phosphorylation regulated kinase 1A)
